Transcription factor: SP4 (Sp4 transcription factor)
Species: Homo sapiens
Database: ChEA3 tissue library, ovary
Content: genes co-expressed with the factor in samples of this tissue

Co-expressed genes (300):
RP3-445O10.1, LGALS12, RP11-7D5.2, RP1-313L4.4, BRD7P5, RPS3AP15, CHCHD3P1, RP11-73B8.2, OLA1P1, OR6K1P, RP11-204K16.1, RP11-52B19.1, IGKV2D-24, TPM3P1, RPS17P5, RP11-432M8.12, RP11-20O24.4, FUNDC2P2, CTA-331F8.1, AC015849.14, AC009302.2, RP11-57C19.6, RPL29P22, RPS4XP9, MTATP6P2,
RP11-421N8.1, AC012513.4, RP11-297K7.1, RP11-216N21.2, SUMO2P4, RP11-321E2.6, NDUFB4P12, NPM1P31, GARIN6, RP11-113C12.4, MEX3B, OR7M1P, CTC-512J14.5, RP11-302B13.1, CELF6, TTC24, TIMM8AP1, FAM86LP, RP11-483K5.2, OR2L8, AC005041.11, MTX1LP, RP11-449H3.3, RPSAP61, KRT8P19,
RNF111, AC005740.3, RPS24P13, HAND1, LINC02694, NACAP8, PTGES3P2, TBC1D3H, RP11-350E12.5, TPMTP1, CCNJP2, VIPAS39, ABRAXAS2, HNRNPA1P23, MCM3AP, NDUFB4P3, RPS26P6, TNFSF13B, MTHFD1P1, CH507-42P11.1, CDC37L1, PARP4P2, AC017081.2, FTH1P21, DBT,
CH17-124M20.1, RP13-15M17.1, OMP, APOBEC3H, RP11-33B1.1, RP11-299L17.1, AKR1C7P, TERF2, RPS26P8, MYO6, ARF4P1, NPM1P51, EIF4BP5, PCDHA14, MAN2A2, RP13-726E6.2, RBM34, AC079834.1, NPM1P12, PRORP, GOLGA2P5, IKZF4, NLRX1, RPL32P31, RPS3AP25,
AC108479.2, NPM1P9, ABC13-48559800H2.1, C20orf202, ODF2, GPR25, CH17-184J24.1, RASA4CP, RPGRIP1, CTD-2022H16.3, GDPD2, AAK1, UTP14C, TBC1D23, MTRNR2L7, TOP1MT, ADORA3, TTC9C, AC005740.4, CASR, CPSF6, IMMP1L, AC107983.4, NDUFB4P2, DCTN2,
NUDT4B, NUDT4P2, EIF1AXP1, CD101, HSPA8P1, KRT8P35, ZNF593, CDC42EP3P1, RP11-757F18.3, NPM1P21, SULT4A1, CFAP20DC, HSPA12B, AL021546.6, MON2, NSUN6, SPTLC1P1, FTH1P7, CTC-429P9.4, FAM86FP, RP11-624L12.1, APLF, CTD-2061E19.1, RP11-804M7.1, SLC39A7,
PTPRR, CDK14, TBC1D3, ZNF812P, PGAM1P5, FBXL21P, PREPL, HMGB3P1, DDX39A, CTPS2, RP11-849H4.2, ROM1, FMR1, DDX11L2, RPL3P9, GOLGA8G, RPS12P26, PNLDC1, PLEKHG4B, RP11-170M17.2, CATSPERD, LLFOS-48D6.2, ALDH1B1, CHMP2B, CTD-2666L21.2,
FKBP7, FBXL22, GABRR2, RP11-415I12.2, RPH3AL, RPS3P6, GMPR, RPL17P50, CCER2, BMPR1AP2, HSPA8P16, GOLGA5P1, SNX13, SHLD2P2, XXYLT1, TBC1D3C, IDH3B, CLCNKA, CTC-273B12.7, CDKL3, EEF1A1P2, SYP, UNC93B3, AC138645.2, LY75-CD302,
POLR1B, NFYB, EEF1A1P1, IGSF22, VXN, CALM2P2, NOL4, ENPP7P10, ZNF217, TRMT13, SPATA18, EEF1B2P3, NELFE, ATP5IF1, PLEKHA5, RP5-867C24.1, ZNF227, WDR97, AQP11, AP5S1, GGCX, RP11-195B21.3, CCDC102A, TAS2R3, ZBTB11,
OR2K2, NCK1, TMEM42, RP11-832N8.1, RP11-83J16.1, CYB5D1, CRNKL1, HLA-T, DPCD, GPX1P1, NCBP3, RPL4P5, NUFIP1, OR2A20P, OR2A9P, DHX9, ALG13, RP11-514O12.4, ODR4, PHF14, PPIB, RCN1P2, GPHRB, FBXO34, ENPP4,
AC097374.2, ZNF175, DIS3L, FBXW10B, OR7E14P, RP11-141C7.2, PCMTD2, RP11-582E3.4, GPR27, PDCL, BEND3P1, SAXO2, OSER1, MATR3, KCNK12, ZMYM1, MTM1, HLCS, KMT5B, PPP4R2, RP11-193H5.2, AC090498.1, SLC30A2, MTR, RP11-445P17.6,
SIRPA, RSBN1, RP11-51O6.1, RIC8A, PROS2P, PHACTR4, ASRGL1, SFXN5, MTCO1P31, RTCA, SLC12A9, ZNF148, UMAD1, PGBD2, PTPRG, ZNF737, SLC24A5, REG1A, NOS2P3, ACER2, TTC32, MPP7, ANKRD42, CREB3L2, KLF11
